Organism: Saccharomyces cerevisiae
Source: YeastEnrichr library GO Biological Process 2018
Set type: genes annotated to a Gene Ontology biological process

Genes (10):
- CTK1 (cyclin-dependent serine/threonine protein kinase CTK1)
- CTK2 (Ctk2p)
- CTK3 (Ctk3p)
- GCD11 (translation initiation factor eIF2 subunit gamma)
- HPM1 (protein-histidine N-methyltransferase)
- IMP3 (snoRNA-binding rRNA-processing protein IMP3)
- NAM9 (mitochondrial 37S ribosomal protein uS4m NAM9)
- RPS2 (40S ribosomal protein uS5 RPS2)
- RPS9A (40S ribosomal protein uS4 RPS9A)
- RPS9B (40S ribosomal protein uS4 RPS9B)

Gene set: positive regulation of translational fidelity (GO:0045903)
